Organism: Homo sapiens
Source: Harmonizome dataset DISEASES Curated Gene-Disease Association Evidence Scores
Set type: disease
Association: gene-disease associations by integrating evidence from manual literature curation
Measurement: association by literature curation

Genes (21):
- KCND3 (potassium voltage-gated channel subfamily D member 3)
- DAGLA (diacylglycerol lipase alpha)
- ATXN1 (ataxin 1)
- TWNK (twinkle mtDNA helicase)
- EEF2 (eukaryotic translation elongation factor 2)
- ITPR1 (inositol 1,4,5-trisphosphate receptor type 1)
- ATXN3 (ataxin 3)
- FXN (frataxin)
- PRKCG (protein kinase C gamma)
- TBP (TATA-box binding protein)
- AFG3L2 (AFG3 like matrix AAA peptidase subunit 2)
- ATXN2 (ataxin 2)
- TGM6 (transglutaminase 6)
- KCNC3 (potassium voltage-gated channel subfamily C member 3)
- TTBK2 (tau tubulin kinase 2)
- ABCB7 (ATP binding cassette subfamily B member 7)
- PPP2R2B (protein phosphatase 2 regulatory subunit Bbeta)
- CACNA1A (calcium voltage-gated channel subunit alpha1 A)
- ATXN7 (ataxin 7)
- TPP1 (tripeptidyl peptidase 1)
- BEAN1 (brain expressed associated with NEDD4 1)

Set: spinocerebellar ataxia
A spinocerebellar degeneration that is characterized by degeneration of the cerebellum leading to loss of muscle coordination. (Human Disease Ontology, DOID_1441)
